ELK3 (ETS transcription factor ELK3)
Homo sapiens, TransmiR v3, literature

Repressed microRNAs (1):
- hsa-mir-155: feedback loop; PMID 25401928
